Disease: cataract 2 multiple types
Species: Mus musculus
Database: Rat Genome Database disease ontology annotations
Description: A cataract that has material basis in heterozygous mutation in the CRYGC gene on chromosome 2q33.
Identifier: DOID:0110235
Synonyms: CATARACT 2, COPPOCK-LIKE; cataract 2 multiple types with or without microcornea; Cataract, Coppock-Like; Cataract, Embryonic Nuclear; CCL; CRYGC-RELATED CONDITION
Parent terms: is a autosomal dominant disease; is a cataract
Evidence codes: IAGP association of genotype and phenotype; ISO sequence orthology

Genes annotated directly (2):
- Crygc (crystallin, gamma C): IAGP from MouseDO; ISO from CTD; ISO from OMIM
- Crygd (crystallin, gamma D): IAGP from MouseDO
